GO term: retinoid binding
Species: Gallus gallus
Database: Gene Ontology annotations
Description: Binding to a retinoid, a class of isoprenoids that contain or are derived from four prenyl groups linked head-to-tail. Retinoids include retinol and retinal and structurally similar natural derivatives or synthetic compounds, but need not have vitamin A activity.
Identifier: GO:0005501
Parent terms: is a isoprenoid binding
Child terms with annotated genes: retinoic acid binding (9); retinal binding (6); retinol binding (4)
Aspect: molecular function
Evidence codes: IDA direct assay; IEA electronic annotation

Genes annotated directly (3):
- CRABP1 (cellular retinoic acid binding protein 1): enables, IDA (has input isotretinoin) PMID:8954570
- RBP4 (retinol binding protein 4): enables, IEA
- RBP4L (retinol binding protein 4 like): enables, IEA

Further genes annotated to more specific terms (15):
- ABCA4 (ATP binding cassette subfamily A member 4)
- A0A8V1A3P1
- RLBP1 (retinaldehyde binding protein 1)
- CYP26C1 (cytochrome P450 family 26 subfamily C member 1)
- CYP26B1 (cytochrome P450 family 26 subfamily B member 1)
- OPN5 (opsin 5)
- GDF2 (growth differentiation factor 2)
- CYP26A1 (cytochrome P450 family 26 subfamily A member 1)
- CYP2W2 (cytochrome P450, family 2, subfamily W, polypeptide 2)
- RHO (rhodopsin)
- RBP1 (retinol binding protein 1)
- RARA (retinoic acid receptor alpha)
- NR2F2 (nuclear receptor subfamily 2 group F member 2)
- OPN4 (opsin 4)
- RXRA (retinoid X receptor alpha)
